Organism: Danio rerio
Source: Alliance of Genome Resources disease annotations
Evidence codes: IEA electronic annotation

Associated genes (1):
- tfap2b (transcription factor AP-2 beta): implicated via orthology, IEA based on TFAP2B (Hsa), Tfap2b (Mmu)

Disease: Char syndrome
A patent ductus arteriosus with facial dysmorphism and abnormal fifth digits.
Identifier: DOID:0060563
Synonyms: CHAR; Patent Ductus Arteriosus With Facial Dysmorphism And Abnormal Fifth Digits
Parent terms: is a patent ductus arteriosus; is a syndrome; is a Multiple Abnormalities
